Curated Gene Ontology annotations of one organism
Evidence codes: IEP expression pattern; ISS sequence or structural similarity

cellular response to iron ion (biological process, GO:0071281)
- VSAL_I1342 (Uncharacterized protein): involved in, IEP PMID:20437149
- VSAL_I1864 (Outer membrane protein): involved in, IEP PMID:20437149
- VSAL_II0868 (Haem-binding uptake Tiki superfamily ChaN domain-containing protein): involved in, IEP PMID:20437149
- VSAL_I2118 (Phosphate-binding protein): involved in, IEP PMID:20437149
- VSAL_I0891 (tRNA (adenine(37)-N6)-methyltransferase): involved in, IEP PMID:20437149

glycerol metabolic process (biological process, GO:0006071)
- glpK (Glycerol kinase): involved in, ISS

negative regulation of DNA-templated transcription (biological process, GO:0045892)
- fur (Ferric uptake regulation protein): involved in, IEP PMID:20437149

glycerol kinase activity (molecular function, GO:0004370)
- glpK: enables, ISS

transaldolase activity (molecular function, GO:0004801)
- tal (Transaldolase): enables, ISS

Organism: Aliivibrio salmonicida LFI1238
